Gene set: Lymph Node-type I Nk T Cell
Species: Homo sapiens
Database: Enrichr library Tabula Sapiens
Set type: marker genes of a cell type
Resource: https://tabula-sapiens-portal.ds.czbiohub.org/

Genes (100):
MT-CYB, RPL41, RPS19, RPLP2, RPL3, CXCR4, RPS5, CD69, JUND, RPL15, RPL29, RPS8, RPS27A, RACK1, MT-ND3, MT-ATP6, RPL19, RPS29, RPS6, RPS13, IL7R, MT-CO3, RPL13A, RPS4X, RPS24,
RPL28, RPL10A, RPS9, FTL, MT-CO2, ZFP36L2, RPL30, RPL39, RPS16, MT-CO1, RPL8, RPL9, RPS25, TNFAIP3, RPS15, RPL26, RPL5, RPL37A, RPS3A, TMSB10, NACA, RPL27A, RPL18, EIF1, FAU,
RPS14, SRGN, RPS3, RPL23A, RPL14, TMSB4X, RPL35, FOS, RPS15A, RPL32, RPL38, RPS27, TPT1, EEF1B2, ZFP36, RPSA, RPLP0, KLF6, HSP90AA1, FTH1, RPL35A, JUN, MT-ND4, H3-3B, RPLP1,
RPL6, RPS2, NFKBIA, RPL36, RPL34, EEF1A1, RPL18A, RPL21, TSC22D3, PTMA, RPS23, RPS11, RPL12, BTG1, AREG, RPS7, RPL37, RPS28, RPL11, TXNIP, RPL7A, RPS21, B2M, RPS18, UBA52
